# Increased myocardial glycogen content

Organism: Homo sapiens
Source: Human Phenotype Ontology gene annotations

Elevated amount of glycogen in the myocardium.

Genes with this phenotype in their diseases (2):
- PRKAG2 (protein kinase AMP-activated non-catalytic subunit gamma 2): lethal congenital glycogen storage disease of heart (OMIM:261740, 5/5)
- KLHL24 (kelch like family member 24): cardiomyopathy, familial hypertrophic, 29, with polyglucosan bodies (OMIM:620236, 2/2)

Genes in whose patients this phenotype was looked for and not seen (1):
- DNM1L (dynamin 1L): encephalopathy, lethal, due to defective mitochondrial peroxisomal fission 1 (OMIM:614388, 0/1)

Identifier: HP:0034532
Synonyms: Increased glycogen in myocardium
Parent terms: is a Abnormal myocardium morphology
